# heme import across plasma membrane

Organism: Escherichia coli K-12
Source: Gene Ontology annotations
Aspect: biological process
Evidence codes: NAS non-traceable author statement

The directed movement of heme from outside of a cell, across the plasma membrane and into the cytosol.

Genes annotated directly (5):
- ccmC (cytochrome c maturation protein C): involved in, NAS PMID:24044352
- ccmD (cytochrome c maturation protein D): involved in, NAS PMID:24044352
- ccmE (periplasmic heme chaperone): involved in, NAS PMID:24044352
- ccmA (cytochrome c maturation protein A): involved in, NAS PMID:24044352
- ccmB (cytochrome c maturation protein B): involved in, NAS PMID:24044352

Complexes and other annotated entities (1):
- CcmABCDE system I cytochrome c biogenesis complex: involved in, NAS PMID:24044352

Identifier: GO:1904334
Parent terms: is a heme transmembrane transport; is a iron ion import across plasma membrane; is a heme import into cell
